# Macrophage, Brain, Glioblastoma

Organism: Homo sapiens
Source: CellMarker 2.0
Tissue: Brain
Condition: Glioblastoma

Marker genes (31):
- BST2 (bone marrow stromal cell antigen 2): experiment (PMID 33193404)
- ABL2 (ABL proto-oncogene 2, non-receptor tyrosine kinase): reported as ARG; experiment (PMID 34021259)
- F13A1 (coagulation factor XIII A chain): experiment (PMID 34228647)
- APOC1 (apolipoprotein C1): experiment (PMID 34228647)
- TEK (TEK receptor tyrosine kinase): reported as TIE2; experiment (PMID 33044746)
- CD14 (CD14 molecule): experiment (PMID 31327527); review (PMID 34011400)
- TYROBP (transmembrane immune signaling adaptor TYROBP): experiment (PMID 31327527)
- IL10 (interleukin 10): reported as IL-10; experiment (PMID 34021259)
- TLR2 (toll like receptor 2): experiment (PMID 33193404)
- IL-12: experiment (PMID 34021259)
- MARCO (macrophage receptor with collagenous structure): review (PMID 34011400)
- CD68 (CD68 molecule): experiment (PMID 35217608)
- CX3CR1 (C-X3-C motif chemokine receptor 1): experiment (PMID 34525361, 34902524)
- A1F1: experiment (PMID 33193404)
- FCER1G (Fc epsilon receptor Ig): experiment (PMID 31327527)
- CD80 (CD80 molecule): experiment (PMID 34021259)
- PADI1 (peptidyl arginine deiminase 1): experiment (PMID 34525361)
- MRC1 (mannose receptor C-type 1): reported as CD206; experiment (PMID 34021259); review (PMID 33692572)
- IFNGR1 (interferon gamma receptor 1): experiment (PMID 34525361)
- CCR2 (C-C motif chemokine receptor 2): experiment (PMID 34021259, 34525361)
- MNDA (myeloid cell nuclear differentiation antigen): experiment (PMID 33193404)
- PTPRC (protein tyrosine phosphatase receptor type C): experiment (PMID 33339831)
- C1QA (complement C1q A chain): experiment (PMID 33782623)
- AIF1 (allograft inflammatory factor 1): experiment (PMID 31327527, 33339831, 34021259, 34525361); review (PMID 33692572)
- IRF1 (interferon regulatory factor 1): experiment (PMID 34021259)
- HMOX1 (heme oxygenase 1): experiment (PMID 33193404)
- CSF1R (colony stimulating factor 1 receptor): experiment (PMID 31327527)
- FCGR1A (Fc gamma receptor Ia): experiment (PMID 33193404)
- CD163 (CD163 molecule): experiment (PMID 33044746, 34021259, 34228647, 34525361); review (PMID 33692572)
- C3AR1 (complement C3a receptor 1): experiment (PMID 33193404)
- FCGR3A (Fc gamma receptor IIIa): experiment (PMID 31327527)

Cell Ontology: CL:0000235
Papers: An Integrative Model of Cellular States, Plasticity, and Genetics for Glioblastoma. Cell 2019 (PMID 31327527) | Microglia/macrophages express alternative proangiogenic factors depending on granulocyte content in human glioblastoma. The Journal of pathology 2020 (PMID 33044746) | Identification of Immune Cell Infiltration and Immune-Related Genes in the Tumor Microenvironment of Glioblastomas. Frontiers in immunology 2020 (PMID 33193404) | Glioblastoma epigenome profiling identifies SOX10 as a master regulator of molecular tumour subtype. Nature communications 2020 (PMID 33339831) | Multifaceted microglia - key players in primary brain tumour heterogeneity. Nature reviews. Neurology 2021 (PMID 33692572) | Single-cell profiling of myeloid cells in glioblastoma across species and disease stage reveals macrophage competition and specialization. Nature neuroscience 2021 (PMID 33782623) | Single-cell characterization of macrophages in glioblastoma reveals MARCO as a mesenchymal pro-tumor marker. Genome medicine 2021 (PMID 34011400) | SFRP2 induces a mesenchymal subtype transition by suppression of SOX2 in glioblastoma. Oncogene 2021 (PMID 34021259)
